# small molecule transport: absent (spermidine)

Organism: Saccharomyces cerevisiae S288C
Source: Saccharomyces Genome Database phenotype annotations

Genes whose perturbation gives this phenotype (1):
- AGP2 (Agp2p): null, classical genetics PMID:23755272

Parent terms: is a small molecule transport: absent
